base excision repair pathway
Rattus norvegicus, Rat Genome Database Pathway Ontology annotations

The base excision repair pathway involves the identification and removal of a damaged base followed by its replacement with the correct nucleotide and ligation of the break in the strand.

Identifier: PW:0000129
Parent terms: is a single-strand DNA repair pathway
Evidence codes: IEA electronic annotation; ISS sequence or structural similarity

Genes annotated directly (5):
- Apex1 (apurinic/apyrimidinic endodeoxyribonuclease 1): IEA from KEGG; IEA; ISS PMID:16221808
- Lig1 (DNA ligase 1): IEA from KEGG; IEA
- Mpg (N-methylpurine-DNA glycosylase): IEA from KEGG; IEA
- Ogg1 (8-oxoguanine DNA glycosylase): IEA from KEGG; ISS PMID:16221808
- Xrcc1 (X-ray repair cross complementing 1): IEA from KEGG; ISS PMID:16221808

Genes annotated directly: IEA from KEGG (29):
- Apex2 (apurinic/apyrimidinic endodeoxyribonuclease 2)
- Fen1 (flap structure-specific endonuclease 1)
- Hmgb1 (high mobility group box 1)
- Hmgb1-ps33 (high-mobility group box 1, pseudogene 33)
- Hmgb1l5 (high mobility group box 1 like 5)
- Lig3 (DNA ligase 3)
- Mbd4 (methyl-CpG binding domain 4 DNA glycosylase)
- Mutyh (mutY DNA glycosylase)
- Neil1 (nei-like DNA glycosylase 1)
- Neil2 (nei-like DNA glycosylase 2)
- Neil3 (nei-like DNA glycosylase 3)
- Nthl1 (nth-like DNA glycosylase 1)
- Parp1 (poly (ADP-ribose) polymerase 1)
- Parp2 (poly (ADP-ribose) polymerase 2)
- Parp3 (poly (ADP-ribose) polymerase family, member 3)
- Pcna (proliferating cell nuclear antigen)
- Polb (DNA polymerase beta)
- Pold1 (DNA polymerase delta 1, catalytic subunit)
- Pold2 (DNA polymerase delta 2, accessory subunit)
- Pold3 (DNA polymerase delta 3, accessory subunit)
- Pold4 (DNA polymerase delta 4, accessory subunit)
- Pole (DNA polymerase epsilon, catalytic subunit)
- Pole2 (DNA polymerase epsilon 2, accessory subunit)
- Pole3 (DNA polymerase epsilon 3, accessory subunit)
- Pole4 (DNA polymerase epsilon 4, accessory subunit)
- Poll (DNA polymerase lambda)
- Smug1 (single-strand-selective monofunctional uracil-DNA glycosylase 1)
- Tdg (thymine-DNA glycosylase)
- Ung (uracil-DNA glycosylase)
